KDM2A (lysine demethylase 2A)
Homo sapiens, TFLink, small- and large-scale evidence

Targets (3):
EREG, NANOG, SOX2
